abnormal cognition
Mus musculus, Mouse Genome Informatics, Mammalian Phenotype annotations of single-gene genotypes

any anomaly in the operation of the mind by which an organism becomes aware of objects of thought or perception; it includes the mental activities associated with thinking, learning, and memory

Identifier: MP:0014114
Parent terms: is a abnormal behavior
Child terms with annotated genes: abnormal learning/memory/conditioning (1215); cognitive inflexibility (8); abnormal olfactory behavior (13)
Further genes annotated only to more specific terms: 1214

Genes whose perturbation gives this phenotype (9):
- Comt (catechol-O-methyltransferase): Comt<tm1.1Tunb>/Comt<tm1.1Tunb> PMID:27388330
- Gnptab (N-acetylglucosamine-1-phosphate transferase, alpha and beta subunits): Gnptab<nym>/Gnptab<nym> PMID:25107912
- Hnrnph2 (heterogeneous nuclear ribonucleoprotein H2): Hnrnph2<em2Jpat>/Y PMID:37463454
- Morc2a (microrchidia 2A): Morc2a<em1Snupy>/Morc2a<+> PMID:34695197
- Ptchd1 (patched domain containing 1): Ptchd1<tm2.2Gfng>/Y PMID:27007844
- Rtl4 (retrotransposon Gag like 4): Rtl4<tm1.1Fuis>/Rtl4<tm1.1Fuis> PMID:26402067
- St3gal5 (ST3 beta-galactoside alpha-2,3-sialyltransferase 5): St3gal5<tm1Rlp>/St3gal5<tm1Rlp> PMID:21333627
- Tardbp (TAR DNA binding protein): Tardbp<em1Rhbr>/Tardbp<em1Rhbr> PMID:29556029
- Trim67 (tripartite motif-containing 67): Trim67<tm1.2Slgu>/Trim67<tm1.2Slgu> PMID:29911180
